giant axonal neuropathy 1
Xenopus tropicalis, Alliance of Genome Resources disease annotations

An axonal neuopathy that is characterized by progressive motor and sensitive peripheral, central nervous system neuropathy, with axonal loss and giant axonal swellings filled with neurofilaments, and has material basis in autosomal recessive inheritance of homozygous or compound heterozygous mutation in the gigaxonin (GAN) gene on chromosome 16q23.

Identifier: DOID:0090068
Synonyms: GAN1; giant axonal neuropathy 1 (GAN1); giant axonal neuropathy 1, autosomal recessive; giant axonal neuropathy, autosomal recessive
Parent terms: is a autosomal recessive disease; is a Giant Axonal Neuropathy
Evidence codes: IEA electronic annotation

Associated genes (1):
- gan (gigaxonin): implicated via orthology, IEA based on GAN (Hsa), Gan (Mmu)
